Gene list: Human papillomavirus 65 regulatory protein E2 (gene: E2)
Species: Homo sapiens
Database: Enrichr library Virus-Host PPI P-HIPSTer 2020
Set type: human proteins that interact, or are predicted to interact, with a virus or viral protein
Resource: http://phipster.org/

Genes (31):
YWHAB, TRIB3, BAG3, SFN, HSP90AA1, PFAS, GSK3B, YWHAQ, CDK2, GRB2, ELAVL1, SRC, YWHAZ, YWHAE, BRDT, BRCA1, TARS1, ATM, LILRB1, STAT3, CTNNB1, U2AF2, YWHAH, STAT1, SYVN1,
ARHGEF4, CSNK2A1, FN1, LRRK2, YWHAG, ESR1
